synaptic transmission, GABAergic
Gallus gallus, Gene Ontology annotations

The vesicular release of gamma-aminobutyric acid (GABA). from a presynapse, across a chemical synapse, the subsequent activation of GABA receptors at the postsynapse of a target cell (neuron, muscle, or secretory cell) and the effects of this activation on the postsynaptic membrane potential and ionic composition of the postsynaptic cytosol. This process encompasses both spontaneous and evoked release of neurotransmitter and all parts of synaptic vesicle exocytosis. Evoked transmission starts with the arrival of an action potential at the presynapse.

Identifier: GO:0051932
Synonyms: GABAergic synaptic transmission; synaptic transmission, GABA mediated; synaptic transmission, gamma-aminobutyric acid mediated; synaptic transmission, gamma-aminobutyric acid-ergic
Parent terms: is a chemical synaptic transmission
Child terms with annotated genes: gamma-aminobutyric acid secretion, neurotransmission (1)
Aspect: biological process
Evidence codes: IBA biological aspect of ancestor; IEA electronic annotation

Genes annotated directly (3):
- GABRB3 (gamma-aminobutyric acid type A receptor beta3 subunit): involved in, IBA; IEA
- HAPLN4 (hyaluronan and proteoglycan link protein 4): involved in, IEA
- VPS54 (VPS54 subunit of GARP complex): involved in, IEA

Genes annotated directly: involved in, IBA (15):
GABRQ, GABRA1, LOC428967, GABRR3, GABRR2, GABRG1, GABRA6, GABRG2, GABRA3, GABRA4, GABRA5, GABRE, GABRR1, GABRP, GABRD

Further genes annotated to more specific terms (1):
BEST1
